Gene set: NCI-H810
Species: Homo sapiens
Database: Harmonizome dataset Klijn et al., Nat. Biotechnol., 2015 Cell Line Gene Mutation Profiles
Description: disease: large cell; neuroendocrine; carcinoma; non-small cell lung cancer (Cell Line Ontology, CLO_0008117)
Set type: cell line
Association: gene-cell line associations by mutation of gene in cell line
Measurement: single nucleotide polymorphism by microarray

Genes (221):
ABCA5, ACAD11, ACIN1, ADCK1, AGL, AGRN, ALDOC, ALG10, AMBP, ANKRD50, ANO5, ARHGAP23, ARHGAP4, ARID1A, ASB7, ASNS, ATM, ATN1, ATP9A, BDH1, BMPR1B, BOP1, BRSK2, BUB1B, C3orf52,
CACNA1C, CAMKK1, CASZ1, CD2AP, CD59, CELSR3, CENPE, CEP164, CEP290, CHD4, CHID1, CMIP, COASY, CPAP, CPPED1, CPSF1, CPSF6, CRAMP1, CSMD3, CTNNA2, CWF19L2, DCHS2, DDIAS, DDX54, DEPDC1B,
DEUP1, DLX5, DNPEP, DOLK, DPY19L3, DSP, DYNC1H1, ECE1, ELP1, EMILIN2, EPB41L5, ERI1, ERLIN2, ESPN, FAM110B, FAM171A2, FANCB, FGD6, FLJ22184, GABRQ, GLRB, GOLIM4, GSS, GTF2A2, GTPBP2,
HTR2C, IGF1R, IGSF3, INSM1, INTU, IQSEC1, KALRN, KCNH8, KCNK13, KHSRP, KIAA0586, KIF3C, LAMA5, LMNB1, LNX1, LUZP1, MAGI3, MAP1B, MAZ, MCF2L, MCU, ME1, MELTF, MFF, MRPL21,
MRPL44, MTCL2, MTFR2, MTNAP1, MUC4, MVK, MYCBP2, NARF, NBAS, NBEA, NCOA2, NFASC, NOP2, NPM2, NRDC, NRXN1, NSD3, NUP188, NWD2, OCLN, OS9, PCDHA6, PCK2, PCSK9, PDLIM5,
PGM1, PHIP, PLEKHG5, PLXNA1, PMFBP1, PNMA2, PNPLA8, POLR3B, POP1, POP4, PPIG, PPP1R12B, PRADC1, PRR14, PRRC2B, PRTFDC1, PRUNE2, PTGES2, PTPN3, PUS7, PUS7L, QTMAN, RAB11FIP1, RAB19, RABEP2,
RASGRP3, RCN2, RELN, RIMBP2, RIMS2, RIPK1, RNF128, SACS, SBK1, SCN8A, SDHAF4, SEMA3E, SEPTIN8, SETBP1, SETD1A, SGCB, SLC27A2, SLCO1A2, SPTAN1, SRP19, STAMBP, STARD5, STARD9, STK11, SYCE1L,
SYNGAP1, TACC2, TAGLN, TAX1BP1, TBL2, TEN1, TEX14, THSD4, TMA16, TMSB15A, TNK2, TNRC6A, TOGARAM1, TOP2A, TP53, TPX2, TRADD, TRIM68, TSSK3, TTC3, TTC7B, TTI1, TTN, TUT4, TXNDC11,
UBR5, UNC5A, URB1, VEZT, VIPAS39, VPS11, VPS54, WDFY3, WDR89, WEE1, WNK2, XPNPEP3, XPO6, YIF1B, ZDBF2, ZDHHC11, ZNF101, ZNF18, ZNF710, ZNF841, ZSCAN12
